Organism: Mus musculus
Source: MSigDB 2026.2.Mm, Mammalian Phenotype Ontology

Members (6):
Cfap45, Cfap53, Chtop, Dnaaf11, H13, Rpgrip1l

Set: MP_ABNORMAL_AZYGOS_VEIN_TOPOLOGY
abnormal position(s) of the unpaired vein which in humans arises from the right ascending lumbar vein or the vena cava, enters the thorax through the aortic orifice in the diaphragm, and terminates in the superior vena cava; unlike humans, mice have a single and left-sided azygos vein that develops from the paired embryonic cardinal venous system and drains most of the right and left thoracic walls into the left anterior vena cava
Exact source: MP:0013858
